Gene set: MON1A
Species: Homo sapiens
Database: Harmonizome dataset Pathway Commons Protein-Protein Interactions
Description: MON1 secretory trafficking family member A.  (NCBI Entrez Gene Database, 84315)
Link: http://www.ncbi.nlm.nih.gov/gene/84315
Set type: interacting protein
Association: protein-protein associations from low-throughput or high-throughput protein-protein interaction data
Measurement: association by data aggregation

Genes (8):
- UBC (ubiquitin C)
- GFI1B (growth factor independent 1B transcriptional repressor)
- MON1B (MON1 vesicular trafficking associated B)
- RGS2 (regulator of G protein signaling 2)
- RABGEF1 (RAB guanine nucleotide exchange factor 1)
- TAB1 (TGF-beta activated kinase 1 (MAP3K7) binding protein 1)
- VPS33A (VPS33A core subunit of CORVET and HOPS complexes)
- MAPK6 (mitogen-activated protein kinase 6)
